Organism: Mus musculus
Source: miEAA, GO Annotations indirect mature

microRNAs (1):
mmu-miR-1969

microRNA set: vesicle scission (GO:0099050)
